# Horsepox virus HSPV061 (RNA polymerase subunit; Provisional)

Organism: Homo sapiens
Source: Enrichr library Virus-Host PPI P-HIPSTer 2020
Set type: human proteins that interact, or are predicted to interact, with a virus or viral protein
Resource: http://phipster.org/

Genes (37):
RAD23B FBXO11 GRB2 EP300 AHCY ENAH FN1 SRC DAAM1 VARS1 CD8A WASF1 SRPK2 PALLD STAT3 EZR ESR1 DIAPH1 STAT1 MEX3C FMNL1 EGFR ARHGEF11 BAG3 ITGA4
HSPA5 YLPM1 ATM HSP90AB1 PFAS SQSTM1 EVL DTX3 FASLG PDE4D BRCA1 ARHGEF4
